Organism: Candidozyma auris
Source: Gene Ontology annotations
Aspect: molecular function
Evidence codes: IMP mutant phenotype

Genes annotated directly (1):
- CYR1: enables, IMP PMID:37671881

GO term: adenylate cyclase activity
Catalysis of the reaction: ATP = 3',5'-cyclic AMP + diphosphate.
Identifier: GO:0004016
Synonyms: adenylyl cyclase activity
Parent terms: is a cyclase activity; is a phosphorus-oxygen lyase activity
